LAMA5-RELATED MULTISYSTEMIC SYNDROME
Rattus norvegicus, Rat Genome Database disease ontology annotations

This disease is a rare genetic systemic or rheumatologic disease characterized by infantile onset of skin anomalies (such as delayed wound healing with atrophic scars and mild alopecia with dry and brittle hair), retinal rod degeneration with night blindness, degenerative myopathy with muscle weakness, myalgia, and cramps, osteoarthritis, joint laxity, prolapse of internal organs, floating kidney syndrome, malabsorption syndrome, and hypothyroidism. The phenotype has been reported to be more severe in women than in men.

Identifier: DOID:9009266
Parent terms: is a autosomal dominant disease; is a syndrome
Evidence codes: ISO sequence orthology

Genes annotated directly (1):
- Lama5 (laminin subunit alpha 5): ISO from ClinVar PMID:24130771
